Organism: Homo sapiens
Source: HGNC gene groups

Members (4):
CHM, CHML, RABGGTA, RABGGTB

Gene group: Rab geranylgeranyltransferase subunits (RABGGT)
Rab proteins comprise a family of small GTPases that serve a regulatory role in vesicular membrane traffic. Geranylgeranylation of these proteins on C-terminal cysteine motifs is crucial for their membrane association and function. This post-translational modification is catalysed by rab geranylgeranyl transferase (Rab-GGTase), a multisubunit enzyme consisting of a catalytic heterodimer of alpha and beta subunits and a substrate binding subunit encoded CHM or CHML (also known as REP-1 and REP-2). References: PMID:8294464, PMID:7957092, PMID:1321151.
Identifier: HGNC group 3624
Parent terms: subgroup of Protein prenyltransferases
